Disease: Total iron binding capacity function
Species: Homo sapiens
Database: DisGeNET, all sources
UMLS: C0700379
Class: Clinical Attribute

Score 0.1 to 0.3 (20):
MYRF, TMEM258, CYP21A2, EPHB1, HFE, TF, CMAHP, SLC17A2, DNAJC13, RAB6B, CARMIL1, TMEM108, UBA5, SLC44A4, LMLN, CPNE4, INHCAP, LINC00240, IQCJ-SCHIP1, NPHP3-ACAD11
